microRNA set: dimethylglycine dehydrogenase activity (GO:0047865)
Species: Homo sapiens
Database: miEAA, GO Annotations indirect mature

microRNAs (9):
- hsa-miR-518e-3p
- hsa-miR-335-5p
- hsa-miR-6836-3p
- hsa-miR-1251-3p
- hsa-miR-4774-3p
- hsa-miR-6781-3p
- hsa-miR-132-3p
- hsa-miR-2682-3p
- hsa-miR-3152-5p
